Factor: slou (slouch)
Species: Drosophila melanogaster
Database: GTRD 18.06
Method: at least one ChIP-seq meta-cluster of the factor in the promoter, -1000 to +100 bp from the transcription start site

Bound genes (173):
GstE13 CG4497 mir-4981 CG10147 px CG34126 Nacalpha snoRNA:Psi28S-2949 Elp5 l(1)G0320 snoRNA:Or-CD11a EMC6 Sox14 lncRNA:CR45643 CG7099 CG8320 Mon1 RpS28b asRNA:CR44512 snoRNA:Psi28S-1232 mRpL41 Lk6 InR Nup37 RpS27
CG12194 Bulli Gapdh2 CG31381 Mtl Toll-7 Trmt6 aay CG13018 Btk MFS10 CG3552 Rack1 CG14965 Tina-1 Stt3A Dpit47 CHMP2B Rtnl1 l(2)gd1 RpL37A CG3437 Gprk2 gro CG17896
CG10165 CG13016 eIF1 MED30 ph-p CG13921 CG1602 CG6966 Hpf1 CG1792 CG7841 CG7601 Mnat9 Hsp83 Lamtor3 RpL22 PAPLA1 mRpS10 Uhg4 CG7943 Oatp30B Rbsn-5 E23 Ripalpha RpL28
fok HmgZ aru lncRNA:CR44966 Fem-1 Ns2 Adck1 CG11857 Alg3 TRAM eEF1gamma snoRNA:Me28S-A982a PNPase CG1275 RpS3A lncRNA:CR31840 ninaG alphaCOP CG3009 CG9004 mRpL23 mRpS2 CG11089 CG4496 CG2811
mrj mts CG13919 CG18549 sp3 CG5757 CG8079 sgg CG1888 brat goe Brf sds22 Rev1 Ent2 snoRNA:Or-CD11b lace Sptz eIF2Bbeta CG5098 MYPT-75D Art3 lncRNA:CR44895 CIA30 mRpS23
snoRNA:Me28S-G3255a Trp1 CG17778 elav FBgn0086031 CG8892 snoRNA:Or-CD11c Hsp27 snoRNA:Or-aca5 Tcs5 PIG-G cpo CG5611 Z600 Boot CG3744 gammaTub23C fws Atat CG14762 moody tank Cyp6u1 Reps Ugalt
larp nebu REPTOR mars bves CG14100 CG7639 CenG1A Jwa Rrp1 RpL17 POSH CG1607 CG34316 RpL32 CG1635 Ing5 Shc Acsf2 RpL7 Pex11ab Ufsp1 Hr96
